GO term: tRNA pseudouridine(38-40) synthase activity
Species: Escherichia coli K-12
Database: Gene Ontology annotations
Description: Catalysis of the reaction: uridine(38/39/40) in tRNA = pseudouridine(38/39/40) in tRNA. Modifies uridine(38), uridine(39) and/or uridine(40) in tRNA.
Identifier: GO:0160147
Synonyms: PSUI activity; tRNA pseudouridylate synthase
Parent terms: is a tRNA pseudouridine synthase activity
Aspect: molecular function
Evidence codes: EXP inferred from experiment; IEA electronic annotation

Genes annotated directly (1):
- truA (tRNA pseudouridine(38-40) synthase): enables, EXP PMID:17466622; IEA
